# SLC12A5-AS1

Organism: Homo sapiens
Source: Enrichr library lncHUB lncRNA Co-Expression
Set type: genes whose expression correlates most with the named gene across public RNA-seq samples
Resource: https://amp.pharm.mssm.edu/lnchub/

Genes (100):
- EPYC (epiphycan)
- ACP5 (acid phosphatase 5, tartrate resistant)
- GZMA (granzyme A)
- ZNF705A (zinc finger protein 705A)
- PPEF1 (protein phosphatase with EF-hand domain 1)
- B3GALT6 (beta-1,3-galactosyltransferase 6)
- PLEKHO1 (pleckstrin homology domain containing O1)
- C1QTNF6 (C1q and TNF related 6)
- COL16A1 (collagen type XVI alpha 1 chain)
- TNFSF11 (TNF superfamily member 11)
- DOK2 (docking protein 2)
- TM4SF19 (transmembrane 4 L six family member 19)
- TDRD3 (tudor domain containing 3)
- MAN2B1 (mannosidase alpha class 2B member 1)
- CMKLR1 (chemerin chemokine-like receptor 1)
- COPZ2 (coat protein complex I subunit zeta 2)
- CD300C (CD300c molecule)
- FAM78B (family with sequence similarity 78 member B)
- TIPE2 (TNF alpha induced protein 8 like 2)
- MATK (megakaryocyte-associated tyrosine kinase)
- RUFY4 (RUN and FYVE domain containing 4)
- COL5A3 (collagen type V alpha 3 chain)
- BACC1 (BPTF associated chromatin complex component 1)
- LILRB4 (leukocyte immunoglobulin like receptor B4)
- PANX3 (pannexin 3)
- RPS19BP1 (ribosomal protein S19 binding protein 1)
- AP2S1 (adaptor related protein complex 2 subunit sigma 1)
- PODNL1 (podocan like 1)
- PCOLCE (procollagen C-endopeptidase enhancer)
- SLC37A2 (solute carrier family 37 member 2)
- TYROBP (transmembrane immune signaling adaptor TYROBP)
- TUBA8 (tubulin alpha 8)
- SPHK1 (sphingosine kinase 1)
- PSTPIP1 (proline-serine-threonine phosphatase interacting protein 1)
- GPR68 (G protein-coupled receptor 68)
- SERPINH1 (serpin family H member 1)
- BGLAP (bone gamma-carboxyglutamate protein)
- OR8B8 (olfactory receptor family 8 subfamily B member 8)
- TM4SF19-DYNLT2B (TM4SF19-DYNLT2B readthrough (NMD candidate))
- TMEM119 (transmembrane protein 119)
- INAFM1 (InaF motif containing 1)
- MMP14 (matrix metallopeptidase 14)
- RGS10 (regulator of G protein signaling 10)
- OLFML3 (olfactomedin like 3)
- SLC9B2 (solute carrier family 9 member B2)
- MMP19 (matrix metallopeptidase 19)
- FERMT3 (FERM domain containing kindlin 3)
- CD68 (CD68 molecule)
- LGALS1 (galectin 1)
- FAM20C (FAM20C golgi associated secretory pathway kinase)
- GP9 (glycoprotein IX platelet)
- SELPLG (selectin P ligand)
- SP7 (Sp7 transcription factor)
- CCR1 (C-C motif chemokine receptor 1)
- CTSK (cathepsin K)
- CLEC4A (C-type lectin domain family 4 member A)
- TNFRSF9 (TNF receptor superfamily member 9)
- TGFB1 (transforming growth factor beta 1)
- FHL3 (four and a half LIM domains 3)
- RGS3 (regulator of G protein signaling 3)
- SIGLEC15 (sialic acid binding Ig like lectin 15)
- MRC2 (mannose receptor C-type 2)
- JDP2 (Jun dimerization protein 2)
- THOP1 (thimet oligopeptidase 1)
- DOK1 (docking protein 1)
- GPR84 (G protein-coupled receptor 84)
- MMP9 (matrix metallopeptidase 9)
- CMTM3 (CKLF like MARVEL transmembrane domain containing 3)
- RHOG (ras homolog family member G)
- PHETA1 (PH domain containing endocytic trafficking adaptor 1)
- SPI1 (Spi-1 proto-oncogene)
- RCN3 (reticulocalbin 3)
- RUNX2 (RUNX family transcription factor 2)
- IBSP (integrin binding sialoprotein)
- OSCAR (osteoclast associated Ig-like receptor)
- COL6A2 (collagen type VI alpha 2 chain)
- OCSTAMP (osteoclast stimulatory transmembrane protein)
- CATSPER1 (cation channel sperm associated 1)
- ENPP1 (ectonucleotide pyrophosphatase/phosphodiesterase 1)
- CSF1 (colony stimulating factor 1)
- P3H1 (prolyl 3-hydroxylase 1)
- IFI30 (IFI30 lysosomal thiol reductase)
- BMP1 (bone morphogenetic protein 1)
- NFATC1 (nuclear factor of activated T cells 1)
- EVA1B (eva-1 homolog B)
- COL6A1 (collagen type VI alpha 1 chain)
- TCIRG1 (T cell immune regulator 1, ATPase H+ transporting V0 subunit a3)
- RNASE6 (ribonuclease A family member 6)
- TWF2 (twinfilin actin binding protein 2)
- GABRR1 (gamma-aminobutyric acid type A receptor subunit rho1)
- NFKBIE (NFKB inhibitor epsilon)
- OLFML2B (olfactomedin like 2B)
- UBL4B (ubiquitin like 4B)
- TNFRSF4 (TNF receptor superfamily member 4)
- CST3 (cystatin C)
- PTH1R (parathyroid hormone 1 receptor)
- CYTH4 (cytohesin 4)
- LAPTM5 (lysosomal protein transmembrane 5)
- MMP13 (matrix metallopeptidase 13)
- CAVIN3 (caveolae associated protein 3)
